microRNA set: regulation of cell cycle checkpoint (GO:1901976)
Species: Mus musculus
Database: miEAA, GO Annotations indirect mature

microRNAs (12):
- mmu-miR-425-5p
- mmu-miR-451a
- mmu-miR-466f-3p
- mmu-miR-19b-3p
- mmu-miR-466m-3p
- mmu-miR-466o-3p
- mmu-miR-377-3p
- mmu-miR-17-5p
- mmu-miR-758-3p
- mmu-miR-26a-5p
- mmu-miR-1b-5p
- mmu-miR-301b-3p
